Organism: Homo sapiens
Source: DSigDB
Evidence: PubChem bioassay activity

Targets (1):
- DRD1 (dopamine receptor D1): Potency 5.1735 uM

Compound: Cgs 21680
